# abnormal anogenital distance

Organism: Mus musculus
Source: Mouse Genome Informatics, Mammalian Phenotype annotations of single-gene genotypes

in comparison to the norm, aberration in the measure of the length of space from the genitals to the anus

Genes whose perturbation gives this phenotype (14):
- Ar (androgen receptor): Ar<Tfm>/Y PMID:5452809
- Dhh (desert hedgehog): Dhh<tm1Amc>/Dhh<tm1Amc> PMID:11090455
- Efnb2 (ephrin B2): Efnb2<tm1Henk>/Efnb2<+> PMID:15223334
- Ephb2 (Eph receptor B2): Ephb2<tm2Paw>/Ephb2<tm2Paw> PMID:15223334
- Fkbp4 (FK506 binding protein 4): Fkbp4<tm1Shou>/Fkbp4<tm1Shou> PMID:17142810
- Frem1 (Fras1 related extracellular matrix protein 1): Frem1<eyes2>/Frem1<eyes2> PMID:23536828
- Gnrh1 (gonadotropin releasing hormone 1): Gnrh1<hpg>/Gnrh1<hpg> PMID:198666
- Gnrhr (gonadotropin releasing hormone receptor): Gnrhr<hh>/Gnrhr<hh> PMID:15625238
- Hsd17b3 (hydroxysteroid (17-beta) dehydrogenase 3): Hsd17b3<tm1.2Mpo>/Hsd17b3<tm1.2Mpo> PMID:32190925
- Kiss1 (KiSS-1 metastasis-suppressor): Kiss1<tm1Rla>/Kiss1<tm1Rla> PMID:17595229
- Kiss1r (KISS1 receptor): Kiss1r<tm1Rla>/Kiss1r<tm1Rla> PMID:17595229; Kiss1r<Gt1Stei>/Kiss1r<Gt1Stei> PMID:17699664; Kiss1r<tm1.1Lex>/Kiss1r<tm1.1Lex> PMID:22067321
- Lhcgr (luteinizing hormone/choriogonadotropin receptor): Lhcgr<tm1Hht>/Lhcgr<tm1Hht> PMID:11145748; Lhcgr<tm1Zmlei>/Lhcgr<tm1Zmlei> PMID:11145749
- Nhlh2 (nescient helix loop helix 2): Nhlh2<tm1Irk>/Nhlh2<tm1Irk> PMID:9090387
- tmgc47: tmgc47/tmgc47

Further genes annotated to more specific terms (8):
- Hoxa10 (homeobox A10)
- Leat1 (lncRNA Efnb2 associated transcript 1)
- Hmga2 (high mobility group AT-hook 2)
- Foxp3 (forkhead box P3)
- Tac2 (tachykinin 2)
- Wdr11 (WD repeat domain 11)
- Hoxa13 (homeobox A13)
- Gata5 (GATA binding protein 5)

Identifier: MP:0005189
Synonyms: abnormal ano-genital distance
Parent terms: is a abnormal perineum morphology
Child terms with annotated genes: short perineum (9)
